Organism: Mus musculus
Source: Gene Ontology annotations
Aspect: biological process
Evidence codes: IDA direct assay; IGI genetic interaction; IMP mutant phenotype

Genes annotated directly (3):
- Lrrtm4 (leucine rich repeat transmembrane neuronal 4): acts upstream of or within, IDA PMID:23911104
- Nlgn2 (neuroligin 2): acts upstream of or within, IDA (has input Slc32a1) PMID:29107521; IGI with Slitrk3 (has input Slc32a1) PMID:29107521; IMP (has input Slc32a1) PMID:29107521
- Slitrk3 (SLIT and NTRK-like family, member 3): acts upstream of or within, IDA (has input Slc32a1) PMID:29107521; IGI with Nlgn2 (has input Slc32a1) PMID:29107521; IMP (occurs in neuron; occurs in hippocampus; has input Slc32a1) PMID:29107521; IMP (occurs in hippocampus pyramidal cell layer; has input Slc32a1) PMID:29107521; 1 more

Further genes annotated to more specific terms (16):
Apoe, Chrdl1, Dlg4, Glra3, Glrb, Gphn, Gria2, Htr1a, Lhfpl4, Nlgn1, Nrxn1, Pick1, Reln, Shank3, Shisa7, Zdhhc12

GO term: neurotransmitter-gated ion channel clustering
The receptor clustering process in which neurotransmitter-gated ion channels are localized to distinct domains in the cell membrane.
Identifier: GO:0072578
Parent terms: is a receptor clustering; part of synapse organization
Child terms with annotated genes: glycine receptor clustering (1); gamma-aminobutyric acid receptor clustering (6); NMDA glutamate receptor clustering (6); glutamate receptor clustering (9)
